TG(20:4(5Z,8Z,11Z,14Z)/24:1(15Z)/18:3(9Z,12Z,15Z))
Homo sapiens, Harmonizome dataset HMDB Metabolites of Enzymes

Link: http://www.hmdb.ca/metabolites/HMDB54170
Set type: metabolite
Association: protein-metabolite associations by manual literature curation
Measurement: association by literature curation

Genes (34):
- APOA1 (apolipoprotein A1)
- APOA4 (apolipoprotein A4)
- APOA5 (apolipoprotein A5)
- APOB (apolipoprotein B)
- APOC3 (apolipoprotein C3)
- APOE (apolipoprotein E)
- CD36 (CD36 molecule (CD36 blood group))
- CEL (carboxyl ester lipase)
- CES1 (carboxylesterase 1)
- CETP (cholesteryl ester transfer protein)
- CPT1A (carnitine palmitoyltransferase 1A)
- CPT1B (carnitine palmitoyltransferase 1B)
- CPT2 (carnitine palmitoyltransferase 2)
- DGAT1 (diacylglycerol O-acyltransferase 1)
- DGAT2 (diacylglycerol O-acyltransferase 2)
- LIPA (lipase A, lysosomal acid type)
- LIPC (lipase C, hepatic type)
- LIPE (lipase E, hormone sensitive type)
- LIPF (lipase F, gastric type)
- LIPG (lipase G, endothelial type)
- LPL (lipoprotein lipase)
- MGLL (monoglyceride lipase)
- MOGAT1 (monoacylglycerol O-acyltransferase 1)
- MOGAT2 (monoacylglycerol O-acyltransferase 2)
- MOGAT3 (monoacylglycerol O-acyltransferase 3)
- MTTP (microsomal triglyceride transfer protein)
- P4HB (prolyl 4-hydroxylase subunit beta)
- PLB1 (phospholipase B1)
- PNLIP (pancreatic lipase)
- PNLIPRP1 (pancreatic lipase related protein 1)
- PNLIPRP2 (pancreatic lipase related protein 2 (gene/pseudogene))
- PNPLA3 (patatin like domain 3, 1-acylglycerol-3-phosphate O-acyltransferase)
- PNPLA4 (patatin like domain 4, phospholipase and triacylglycerol lipase)
- SLC27A1 (solute carrier family 27 member 1)
